Hyperphosphatasia with Mental Retardation
Homo sapiens, DisGeNET, all sources

UMLS: C1855923
Class: Disease or Syndrome

Score 0.3 or more (7):
- PIGV (phosphatidylinositol glycan anchor biosynthesis class V)
- PIGO (phosphatidylinositol glycan anchor biosynthesis class O)
- PGAP3 (post-GPI attachment to proteins phospholipase 3)
- PIGW (phosphatidylinositol glycan anchor biosynthesis class W)
- PIGY (phosphatidylinositol glycan anchor biosynthesis class Y)
- PGAP2 (post-GPI attachment to proteins 2)
- PIGL (phosphatidylinositol glycan anchor biosynthesis class L)
